Organism: Bos taurus
Source: Gene Ontology annotations
Aspect: biological process
Evidence codes: IBA biological aspect of ancestor; IEA electronic annotation; ISS sequence or structural similarity

Genes annotated directly (5):
- GMFG (glia maturation factor gamma): involved in, IBA
- DNAI3 (dynein axonemal intermediate chain 3): involved in, IEA
- CORO1B (coronin 1B): involved in, IEA
- GMFB (glia maturation factor beta): involved in, IBA
- PICK1 (protein interacting with PRKCA 1): involved in, ISS

GO term: negative regulation of Arp2/3 complex-mediated actin nucleation
Any process that stops, prevents, or reduces the frequency, rate or extent of actin nucleation mediated by the Arp2/3 complex and interacting proteins.
Identifier: GO:0034316
Parent terms: is a regulation of Arp2/3 complex-mediated actin nucleation; is a negative regulation of actin nucleation
Regulates: negatively regulates Arp2/3 complex-mediated actin nucleation
